# GOMF_2_IRON_2_SULFUR_CLUSTER_BINDING

Organism: Homo sapiens
Source: MSigDB 2026.2.Hs, GO molecular function

2 iron, 2 sulfur cluster binding

Members (22):
RFESD, SDHB, FDX2, CISD3, FDX1, AIFM3, BOLA2, CIAPIN1, NFU1, XDH, UQCRFS1P1, UQCRFS1, ISCA1, CISD1, ISCA2, ISCU, BOLA2B, CISD2, AOX1, SLC25A39, FXN, GLRX3

Exact source: GO:0051537
